Organism: Homo sapiens
Source: DIANA-TarBase v9

Targets supported by HITS-CLIP (1251):
ENSG00000272921, PRELP, SLC6A1, ASTN1, MID2, RIF1, PPP1R9B, NAA30, IRF2BP1, GPR19, DCUN1D5, LANCL3, PHC3, TOX3, KCNQ5, KDM6A, FNBP4, ADGRA3, THADA, CSRNP3, ANXA5, SMARCA5, TBCEL, PI4K2A, LRRC3B,
TSC2, ALPK1, GNAS, UBE2T, AGFG1, TTC7B, ST6GALNAC5, MAP2, ADCY2, PDIA3, CEMIP, CANX, PDE8B, VPS50, ANKH, ERC2, TRIL, SV2B, FSTL1, MYBBP1A, ASAP1, SHROOM2, KNDC1, LIN54, DGKB,
REV1, EFCAB14, STRBP, WIZ, DYM, PCMT1, EXTL1, SP1, MMP2, NRAS, MAPK8IP3, GRB2, TIGAR, KAT6B, CHMP7, SLC6A6, KLHDC1, PDZRN3, LPIN2, HIPK3, RSRC1, C1GALT1C1, TMEM178A, GFRA1, ABI2,
CYRIA, SCFD2, ABCB8, FZR1, RHOQ, SH3BGRL2, ITCH, TMEM144, SCOC, FBXL17, ENSG00000255639, FAM120A, ACVR1C, PIN1, SAMM50, DDX18, PLXNC1, MET, TMEM177, ABLIM2, DLGAP1, SYNE1, ENSG00000260914, PLXNA4, SDHB,
RCAN2, NOVA1, ZNF365, FLOT1, GABRB2, MED28, RNF138, SALL1, SULT4A1, SPTBN1, HSPA12A, KMT2C, SORCS1, H1-0, PAIP2, MMD, SMYD3, DDX20, PNPT1, CSGALNACT1, DDX3Y, BIRC6, XKR4, RELN, ATRX,
AK5, METTL25, ZNF528, UBAP2L, CNR1, CEBPZ, ADD3, CTNND1, ROCK2, REPS1, PLEC, DCHS1, ILRUN, TNRC6B, NDUFA9, UBE4A, FCHSD2, PDS5B, TMEM245, ZNF644, HIPK2, VMA21, SERPINB1, PDIA6, HHIPL1,
LPAR1, PCDHB15, NCAN, TST, PANK3, EMC2, ROCK1, GSPT1, FBLN1, LONRF2, GNAL, ANK3, ZFR, PTDSS1, GATAD2B, GSTO2, PNPLA6, TTC28, KIF21A, KIAA1217, CEP170, VPS35L, KDM5D, PDE4A, CSNK2A2,
C2CD2, LRRC32, WDR1, DYRK1A, DLGAP4, ARID1A, FANCL, HERC3, ZFAT, SMARCC2, TECPR2, EPN1, PAM, HERC1, ZSWIM6, SLK, AKAP6, PLEKHM3, ALCAM, BPTF, DLG4, USP53, NAP1L4, CRIM1, CAMSAP2,
TRIM33, ARVCF, MICOS10-NBL1, SLC30A9, BRPF1, DHCR24, VCAN, PCOLCE, CHST10, ZC3H13, XYLT1, ERCC6L2, SPTY2D1, HNRNPUL2, TGM2, MTX3, PRUNE2, PICALM, MBOAT2, TBC1D30, ZSCAN31, CCDC92, TDP2, CLCN7, TBC1D9B,
RIMS3, HECW2, ERBIN, EPHA5, WDR45, PAPSS2, BCKDHA, PLXND1, ADORA1, CIPC, VCPIP1, TCTA, TRAM1L1, AMOTL2, RPAP1, ATP5MG, GOLGA1, PFN1, NEO1, EIF2B4, NDUFAF3, KDM7A, GMPR2, VPS29, AP2A2,
ARX, BCL11A, MFN2, SFXN1, GABRA1, NLE1, HDAC4, PSMD8, NPAT, CHIC1, TPPP, SLC17A7, BTF3, MAP3K1, ZNF569, CBR4, SLC17A6, SRF, TEAD3, SEC24D, CBFA2T2, CPAP, RBM22, COG5, SMG7,
BAHD1, SMPD1, NFIA, LPIN1, EPB41L5, SCN8A, TBL3, LMF2, ARL8B, MRTFB, RAB3IP, HOMEZ, RECK, CD93, TRPM7, TMEM18, ROS1, BCAR1, TIAM1, NADSYN1, PLXNA2, ST6GALNAC3, CORO7-PAM16, FAM168B, CNTN5,
TMEM185A, LRIG1, SLAIN1, KCNJ3, RPA1, TMEM184B, RTRAF, RSAD1, NSD3, FCHO2, TENM1, MGAT5, PURA, CLCN5, ENSG00000285837, SRGAP3, BOD1L1, ZCCHC2, SFXN5, NEK4, WDR59, TRNT1, TRAK1, ENSG00000267618, AMER2,
CAAP1, NDFIP1, FAM221A, NLK, TM6SF1, SLC29A1, SPAG9, ORC5, BMPR2, ZDHHC23, ZNF451, CRTC1, DPM1, MACF1, PTPN12, JAK1, CEP192, TUT1, FAM117B, NFE2L1, OGT, EIF4A3, FAT3, BTBD7, GNL3L,
BBS2, SOX6, WDR25, CDH5, CAMK4, OSBPL10, SMPD4, PRKCB, PRKAB2, ENSG00000284626, TMEM59L, RBBP9, KLF15, NACC1, PDZD8, FYCO1, SRP72, NOL8, RAN, EIF4A1, ATF7IP, CHRM3, DCK, RIC8A, B4GALNT1,
TMEM38A, EIPR1, APAF1, PRDX1, CERS6, PSIP1, KCNV1, PEAK1, RAB21, SIPA1L2, POMT1, TIMM17A, LRRC49, MAP3K7, CDK5, CEP350, CCDC126, FILIP1, ME2, ENOX1, PTPN13, DENND4A, SHROOM4, TRIM3, STAC2,
KPNA6, DBN1, DFFA, RLF, NDUFB9, HPX, GARRE1, POLR3E, BLTP1, TLN2, PSMD3, ENAH, GRIA1, IL6ST, FOXK1, DNAJC11, MARK1, EHBP1, EXT2, MSMO1, APBB2, TBL1XR1, H2BC15, ARNT2, ARHGAP35,
ACSL3, PRPF8, STXBP5L, KIF5B, TTC3, CCDC88A, TGFBR2, STIP1, VPS13D, ISCU, AGK, RUFY3, NAA50, CYRIB, DAG1, BCAS3, BSN, COG6, SPOCK2, CYFIP1, ENSG00000288710, PRKCI, INPP5D, ARHGEF9, LRRC40,
ITGB4, HYOU1, BAG3, SREK1, CPSF2, TWF1, SPIN1, KCNN2, OGDH, THRB, FEM1B, KIAA1614, ARMCX2, INSR, PPP2R5E, KLHL3, RAB2A, UNC80, COL4A1, EFEMP1, PAK5, GRINA, LYRM7, TAFA1, SH3GL1,
MDN1, SEC14L5, SENP3-EIF4A1, EPB41L2, MADD, GRIA3, BNIP3L, SCN2A, ENSG00000198211, GPS1, MC4R, KLHL2, CNOT7, USP5, MSL2, OBSCN, CERT1, COPG1, MYO9B, COQ6, PALM2AKAP2, RMND5A, YWHAB, EXOC6B, PITPNB,
EIF2S3B, HNRNPR, AFTPH, EDC4, NFIX, RIMBP2, EPHA4, ENSG00000285901, ENSG00000264324, NIPAL3, ZFY, SLITRK5, TRIM2, APMAP, PCM1, CDC42BPB, RAB3GAP2, DOCK4, ZBTB20, DDX46, SLC25A23, CHD9, ARG2, TNS1, NCOR1,
KLHL1, STX4, FAM219A, PHF20L1, CCNQ, CDK14, POU3F3, SIRT1, HCN2, GLS2, SORBS1, LRRC7, RFFL, BPNT2, MKLN1, SORL1, CAND1, FAM131B, MAP6, PPP2R1A, PDE2A, LYST, LAMB2, NISCH, ENSG00000288894,
DYNC2LI1, SREBF2, ZNF532, HIF1AN, SETD1A, C6orf62, DUSP14, IPO13, HNRNPAB, MYADM, ENSG00000288564, ARPC4, VPS13B, STT3B, ATP2C1, ACVR2A, GLYCTK, WDR6, PTPRM, SIAE, PARP2, RTCB, MAP4K4, KMT2A, MAPK8,
ATM, RIPK2, ZNF484, ST8SIA3, FZD3, NTM, NASP, CNTNAP2, MTMR12, ARPC1A, DIDO1, CNTFR, GEN1, CIC, CYFIP2, TRPC4AP, CACNG8, ENPP4, KCNJ12, SYNM, BCAP31, MTUS1, TANK, HNRNPA1L3, RPL37,
PIAS1, SLC35F1, SLC32A1, CLASP1, PIK3IP1, CASKIN2, CUL7, SCIN, CEP70, PDS5A, CNTN1, SYTL2, BAIAP3, KALRN, GAP43, OSBPL9, SNAP29, VIRMA, ADNP2, PLEKHH1, KIAA1549L, UGP2, A2M, SLC25A5, CELSR2,
CUL1, DBF4, TOX, PTPRK, PCDHA6, ZBTB7A, ACKR1, PPM1E, PLXDC2, BRD2, CPSF6, PHLPP1, SF3A1, VPS13C, PGBD5, UBE3B, RYR2, PTPRD, SLC25A37, CHRNB2, MFGE8, TFG, NEDD4L, DCTN4, IMMP1L,
LMO7, ATF6B, FOXO3, NEMF, CSMD1, PUM1, TSC22D2, AVL9, OSBP, CNN3, MINK1, CHST2, USP14, PRICKLE1, SYT6, UBAC2, ZMYM2, MYCBP2, SESN3, CP, PRRC2A, LTV1, KCNK10, NHS, PTPRZ1,
POLR3B, ACAD9, LRP12, NCOR2, ODF2, SCAMP1, MYRF, ZMIZ2, HERC2, ZBTB21, CBX1, CHST6, TMX2-CTNND1, WSB1, C3orf80, GPR17, ADGRB1, CHD5, BTAF1, RCN2, TBX15, WWC3, ENSG00000288591, TRIM32, ARHGEF4,
SETBP1, RBMS1, COG2, TNKS, MSRB1, MED25, MRE11, SLC2A6, TNFRSF1B, YIPF3, CLTC, SLC71A1, IARS1, TMEM132A, CHP1, CLSTN3, PTK2, DCBLD2, HSPG2, USO1, MAN1B1, RABGAP1L, HNRNPUL1, GABRA2, CASK,
MPP2, SAMD12, ARHGAP21, LCLAT1, SCD5, ADGRL1, CCSAP, RAB5A, FMNL2, PCDH11Y, NHSL2, LIN7C, TRRAP, CSE1L, PEA15, FN1, XPO7, MFHAS1, H2BC7, ARFGEF3, GRIN2B, TMPO, KIF13A, EPB41L4B, CLCN6,
ADGRB3, STAT3, BPNT1, DDX21, DNAJB14, NFASC, SEL1L, ELAC2, XRCC6, PACSIN1, CORO1C, PCLO, NCBP3, ZHX3, NUMBL, KCNC1, SAP130, BRD10, XPR1, RPS24, AFG3L2, CREBBP, EMC1, SZT2, TULP4,
ENSG00000288053, ZNF25, CNKSR2, TTN, LARGE1, TSPYL2, SOX5, EIF3E, LZTS3, CKAP2, HPCAL4, UEVLD, GALK2, NSG1, ENSG00000285238, LRRTM2, SEL1L3, RAB10, GOLPH3, EFNB3, DOCK1, SSBP2, CORO7, GNPAT, DCX,
RBBP6, ENSG00000257767, LHX2, KIF5C, KRAS, LYPLA1, FOCAD, GPATCH2L, SLC43A2, SERINC5, SPOCK1, NF1, RAB7A, PRR14L, IRF2BP2, NCOA6, ENSG00000289720, TRPS1, SOCS5, SETD2, ACSF3, CTNNA2, ASF1A, CNTN2, PTPRO,
ZNF608, ZER1, DHDDS, TBC1D23, EHD2, ENSG00000290315, ACD, FAM161B, SUZ12, SRGAP2, RAPGEF2, SFRP1, GNG7, LTN1, TTC17, H2BC21, SHOC2, HOOK3, MSI2, PPP5C, L1CAM, GUCY1A2, ATP9A, TUT7, ZNF281,
CD68, FLRT2, FHDC1, LINGO3, TMEM268, NUP155, PCCB, DDHD2, COPS3, CD151, MID1IP1, CHD4, TOMM20, CREB5, ZSWIM8, AHDC1, ARHGDIB, PPP1R12A, SPARC, ADRA1B, WAC, APOOL, P4HA1, ZFYVE16, ABCA3,
FEM1C, KDM1A, DYNC1H1, VPS11, KIF5A, CDK7, NCKAP5, PCDH17, DST, UST, MOCOS, ZMAT4, HECW1, ANKRD44, PRRC1, POLR2B, BBX, ZDBF2, ECPAS, ZMYM3, CYLD, CAMTA1, RRBP1, DAPK1, FRMPD3,
TNRC6C, NIPSNAP1, CHERP, PRKAA1, RGMA, AGPAT2, MICU1, PRKN, RICTOR, MAPK6, RALGAPA1, SRRM2, ZNF207, DOP1A, CCT7, CAMK2A, OPTN, DTNA, SLC46A1, RUSC2, ATP5MK, CHCHD7, PTPN1, RALGAPA2, CTBP2,
ATP8A2, SLBP, TMED9, ALAS1, ENSG00000284292, MON2, KPNB1, UBA6, ZNF382, PTPRF, RBM33, MAST3, ZDHHC17, GLO1, TPM4, USP9X, KANSL1, ANKS1A, HNRNPLL, DHX15, ECH1, ADAM23, NSD1, NNT, NBR1,
OPALIN, TMOD2, NUP214, GJA1, SYT7, ZNF18, MAPK10, PPP1R13B, NCOA2, RALYL, TMTC1, ENTPD4, MBNL1, DDI2, NBL1, PGAP1, GTF2B, SND1, PTP4A2, ACO2, OSBPL11, HNRNPM, AACS, ABCA1, ZNF700,
MAD2L1BP, MARK3, GLCCI1, ZNF106, EIF4E2, PPIP5K2, PRKDC, CSNK1G1, AKAP1, ZNF516, PLA1A, TOMM70, SOAT1, CSMD3, FBXO28, PPP1R7, SS18, GSE1, TANC2, SYNRG, FCGR3A, HUWE1, HS3ST3B1, CDH22, RPS20,
AGAP1, STK24, TMTC4, PLCL1, CPNE3, ARF6, ANKRD28, KIAA0930, ERGIC2, SIK3, ARPC4-TTLL3, PLP1, TNPO1, PRKAG1, ENSG00000249967, KLHL7, PDXK, PRNP, ARK2N, GABRA4, CNOT10, ACSS1, TMEM33, PCNX1, GDPGP1,
ALDH2, UBR3, CMAS, RCBTB2, TARS2, HNRNPD, ARFIP1, GRM3, RAB6B, NEURL1, RSRC2, PPP1R11, ATF2, ZEB2, SMAD9, ANKMY2, SEPTIN3, FAM162A, QSER1, LANCL1, AFF4, SPRYD3, ZNF615, ODC1, PCDHGB7,
ULK2, LAMP1, UQCRC2, MAN2A2, GPI, ABLIM1, ELOB, XPO4, DCP2, CRKL, JAM2, MED14, PRODH, OLFM1, DLC1, GRIN2A, P4HTM, GALNT17, HIVEP2, PLEKHF2, EPHA7, ATE1, MANEAL, TYW5, SMG1,
SLITRK4, NFATC2IP, TRUB2, KIF1A, ENSG00000283761, UBAP1, NPNT, PPP1R10, PRKCZ, GAS6, DUSP4, PAPOLA, MYADML2, CDC42BPA, UBE4B, RUNDC3B, LMBRD2, UPF1, MNT, CSF1, PLXNB1, DOK6, LMTK2, CDH7, QKI,
HERPUD2, CAP2, SUN2, TNR, PTCHD4, GPR180, DLAT, FLVCR1, PCDHGC4, DMXL1, H6PD, LRRFIP1, SMARCC1, HTT, BRD8, ZMYND11, CAPZA1, GPRIN1, PARN, VWA8, DDAH1, LURAP1L, MDH2, FAM216A, NOL4,
ZNF227, SOCS6, DNM1L, HEATR5B, TADA1, SOX10, MCFD2, ZCCHC14, DPYSL3, MCM3, DDX6, EEA1, RPS6KA2, VDAC2, SKIC8, NEK6, MYT1L, ZFTA, CCPG1, SETX, AKAP17A, MPRIP, UTRN, PIP4K2B, WDR7,
AHCYL1, BRAF, NTRK3, SEPTIN2, CYB5D1, RAF1, AMIGO1, ATG2A, ZBED6, TAF5L, ANKIB1, RAB5C, IVNS1ABP, DENND4C, ATXN1, PSMC3, NR1D2, AP3S2, PRMT1, FGFR1OP2, ANKRD10, FXR1, TRIO, VAPB, WDR48,
ZBTB16, ASXL2, PFDN6, SMIM17, PTPMT1, THYN1, ZNF462, SCN3B, MED29, CHRM2, YLPM1, CPEB4, UBR4, TOB1, ENSG00000273398, TOLLIP, ENDOD1, DNAJB12, HIF1A, TSHZ1, SLCO1A2, UVRAG, PRR36, RUNX1T1, NTNG1,
DLD, LRRC14, SPEG, SNX17, EPS8, TM9SF4, TEX2, PIP4P2, SLC2A12, NAV1, TALDO1, CCNT2, USP8, POMP, TLR7, CEP250, EIF2B3, USP11, MYH9, FLNC, NPEPPS, WWP2, SDK1, CRIPT, ZNF148,
WWC1, NBEA, KBTBD7, CLCN3, ZNF626, SLC40A1, CACHD1, SNX6, PFKL, LGI1, TEAD1, TASP1, RBX1, VPS4A, H2BC11, RBM20, NDUFA3, DCTN1, PPFIA1, NFS1, ARNT, KDM5B, STEAP3, FBXL4, CPD,
C1GALT1C1L

microRNA: hsa-miR-4474-3p
